Macrotis lagotis: curated Gene Ontology annotations
Source: UniProt-GOA
Evidence codes: ISS sequence or structural similarity

mitochondrial inner membrane (cellular component, GO:0005743)
- MT-CYB (Cytochrome b): located in, ISS
- MT-ND4L (NADH-ubiquinone oxidoreductase chain 4L): located in, ISS

respiratory chain complex I (cellular component, GO:0045271)
- MT-ND4L: part of, ISS

NADH dehydrogenase (ubiquinone) activity (molecular function, GO:0008137)
- MT-ND4L: enables, ISS
